NUDT16L2P (Homo sapiens): relations recorded in curated interaction databases

NUDT16L2P interacts with APP (BioGRID) [PMID 21832049]; GRIN2A (BioGRID) [PMID 33961781]; PCK1 (BioGRID) [PMID 33961781]; PLEKHA4 (BioGRID) [PMID 31091453].